Organism: Caenorhabditis elegans
Source: Alliance of Genome Resources curated wild-type expression

Genes expressed here (1):
- rgba-1 (Defensin-like protein): (Nematoda Life Stage, in situ reporter) PMID:29120414

Further genes annotated to more specific terms (8):
- plx-2 (Plexin-2)
- ram-5 (ZP domain-containing protein)
- mab-21 (Protein male abnormal 21)
- ceh-13 (Homeobox protein ceh-13)
- sin-3 (Paired amphipathic helix protein sin-3)
- mab-7 (Protein male abnormal 7)
- unc-130 (Forkhead box protein unc-130)
- srd-1 (Serpentine receptor class delta-1)

Structure: ray structural cell
hypodermal support cell that form a tube surrounding ray neuron dendrites.
Identifier: WBbt:0008276
Parent terms: is a hypodermal cell
Child terms with annotated genes: R9stR (6); R9stL (6); R8stR (5); R8stL (5); R7stR (6); R7stL (6); R6stR (6); R6stL (6); R5stR (6); R5stL (6); R4stR (4); R4stL (4); R3stR (5); R3stL (5); R2stR (4); R2stL (4); R1stR (4); R1stL (4)
